Organism: Sus scrofa
Source: Gene Ontology annotations
Aspect: biological process
Evidence codes: IEA electronic annotation

Genes annotated directly: involved in, IEA (5):
- KIF14 (kinesin family member 14)
- OGDH (oxoglutarate dehydrogenase)
- CLP1 (cleavage factor polyribonucleotide kinase subunit 1)
- NAV2 (neuron navigator 2)
- NEUROD2 (neuronal differentiation 2)

Further genes annotated to more specific terms (14):
- TRNP1 (TMF1 regulated nuclear protein 1)
- DLL1 (delta like canonical Notch ligand 1)
- SEZ6L (seizure related 6 homolog like)
- HSPA5 (heat shock protein family A (Hsp70) member 5)
- COQ8B (coenzyme Q8B)
- SEZ6L2 (seizure related 6 homolog like 2)
- PROX1 (prospero homeobox 1)
- MDK (midkine)
- CEND1 (cell cycle exit and neuronal differentiation 1)
- GRID2 (glutamate ionotropic receptor delta type subunit 2)
- WHRN (whirlin)
- ZNF365 (zinc finger protein 365)
- UQCRQ (ubiquinol-cytochrome c reductase complex III subunit VII)
- FAIM2 (Fas apoptotic inhibitory molecule 2)

GO term: cerebellar cortex development
The process whose specific outcome is the progression of the cerebellar cortex over time, from its formation to the mature structure. The cerebellar cortex is a thin mantle of gray matter that covers the surface of each cerebral hemisphere. It has a characteristic morphology with convolutions (gyri) and crevices (sulci) that have specific functions. Six layers of nerve cells and the nerve pathways that connect them comprise the cerebellar cortex. Together, these regions are responsible for the processes of conscious thought, perception, emotion and memory as well as advanced motor function.
Identifier: GO:0021695
Parent terms: is a animal gross anatomical part developmental process; part of cerebellum development
Child terms with annotated genes: cerebellar molecular layer development (2); cerebellar Purkinje cell layer development (10); cerebellar granular layer development (6); cerebellar cortex morphogenesis (10); cerebellar cortex maturation (1)
